Relations of Homo sapiens CUL9 in MSigDB transcription factor motif sets, through Pathway Commons

CUL9 has its expression controlled by GATA1; NR3C1.